fructokinase activity (GO:0008865)
Homo sapiens, miEAA, GO Annotations indirect mature

microRNAs (58):
hsa-let-7b-5p, hsa-miR-10a-5p, hsa-miR-10b-5p, hsa-miR-124-3p, hsa-miR-125a-5p, hsa-miR-125b-5p, hsa-miR-1277-5p, hsa-miR-1295b-3p, hsa-miR-1296-5p, hsa-miR-143-3p, hsa-miR-155-5p, hsa-miR-181b-5p, hsa-miR-190a-3p, hsa-miR-199a-5p, hsa-miR-23b-3p, hsa-miR-30a-5p, hsa-miR-3163, hsa-miR-3191-3p, hsa-miR-3202, hsa-miR-329-3p, hsa-miR-335-5p, hsa-miR-362-3p, hsa-miR-375-3p, hsa-miR-3909, hsa-miR-3924,
hsa-miR-3941, hsa-miR-409-3p, hsa-miR-4263, hsa-miR-4302, hsa-miR-4509, hsa-miR-4524b-3p, hsa-miR-4533, hsa-miR-4744, hsa-miR-4789-3p, hsa-miR-4789-5p, hsa-miR-4799-5p, hsa-miR-484, hsa-miR-5011-5p, hsa-miR-5580-3p, hsa-miR-568, hsa-miR-576-5p, hsa-miR-603, hsa-miR-6072, hsa-miR-6079, hsa-miR-615-3p, hsa-miR-627-3p, hsa-miR-6733-3p, hsa-miR-6758-3p, hsa-miR-6795-5p, hsa-miR-6852-3p,
hsa-miR-6887-5p, hsa-miR-6891-3p, hsa-miR-8080, hsa-miR-8485, hsa-miR-92b-5p, hsa-miR-93-5p, hsa-miR-98-5p, hsa-miR-99b-5p
